Organism: Drosophila melanogaster
Source: Alliance of Genome Resources curated wild-type expression

Genes expressed here (1):
- acj6 (abnormal chemosensory jump 6): (adult stage, in situ reporter) PMID:20808769

Structure: adult antennal lobe projection neuron DL4 adPN
Adult uniglomerular antennal lobe projection neuron of the ad neuroblast (ALad1) lineage with dendrites that mainly innervate antennal lobe glomerulus DL4. It is born during the 20th (and final) division of neuroblast ALad1 during embryogenesis (Yu et al., 2010). It innervates the posteriomedial region of the lateral horn and the mushroom body calyx. There is one of these per hemisphere, it fasciculates with the medial antennal lobe tract and it is cholinergic (Bates et al., 2020).
Identifier: FBbt:00100382
Synonyms: DL4 adPN; DL4_adPN
Parent terms: is a persistent antennal lobe projection neuron; is a adult olfactory projection neuron; is a antennal lobe projection neuron to mushroom body; is a adult antennal lobe projection neuron to lateral horn; is a adult cholinergic neuron; is a adult uniglomerular antennal lobe projection neuron adPN
